Disease: autosomal recessive congenital ichthyosis 5
Species: Mus musculus
Database: Alliance of Genome Resources disease annotations
Description: An autosomal recessive congenital ichthyosis characterized by fine white or greyish-white scales, hyperkeratosis, moderate acanthosis, and moderate parakeratosis that has material basis in homozygous mutation in the CYP4F22 gene on chromosome 19p13.
Identifier: DOID:0060714
Synonyms: ARCI5; autosomal recessive congenital nonlamellar and nonerythrodermic ichthyosis; CYP4F22-RELATED CONDITION; ichthyosis congenita 3; ichthyosis congenita III; lamellar ichthyosis 3
Parent terms: is a autosomal recessive congenital ichthyosis
Evidence codes: IEA electronic annotation

Associated genes (1):
- Cyp4f39 (cytochrome P450, family 4, subfamily f, polypeptide 39): implicated via orthology, IEA based on CYP4F22 (Hsa)
